# 10-formyltetrahydrofolate biosynthetic process

Organism: Candida dubliniensis CD36
Source: Gene Ontology annotations
Aspect: biological process
Evidence codes: IEA electronic annotation

The chemical reactions and pathways resulting in the formation of 10-formyltetrahydrofolate, the formylated derivative of tetrahydrofolate.

Genes annotated directly (1):
- MIS11 (trifunctional formate-tetrahydrofolate ligase/methenyltetrahydrofolate cyclohydrolase/methylenetetrahydrofolate dehydrogenase): acts upstream of or within, IEA

Identifier: GO:0009257
Synonyms: 10-formyl-THF biosynthesis; 10-formyl-THF biosynthetic process; 10-formyltetrahydrofolate anabolism; 10-formyltetrahydrofolate biosynthesis; 10-formyltetrahydrofolate formation; 10-formyltetrahydrofolate synthesis
Parent terms: is a 10-formyltetrahydrofolate metabolic process; is a dicarboxylic acid biosynthetic process; is a tetrahydrofolate biosynthetic process
